Organism: Homo sapiens
Source: Harmonizome dataset DISEASES Text-mining Gene-Disease Association Evidence Scores 2025
Set type: disease
Association: gene-disease associations from automated text-mining of biomedical literature
Measurement: association by text-mining

Genes (577):
REN, SLC12A3, POMC, KCNJ1, NR3C2, CLCNKB, SLC12A1, CYP17A1, HSD11B2, CYP11B2, INS, ACE, AGT, ALB, BSND, CYP11B1, KCNJ5, KCNH2, AVP, GPT, WNK4, KCNJ18, VIP, AQP2, SCNN1B,
KCNA3, KCNJ16, ATP6V0A4, ATP6V1B1, CRP, PTH, CYP3A4, SCN4A, STK39, DNAH8, CACNA1S, KCNJ10, TRPM6, SCNN1G, ATP12A, ATP4A, KCNJ2, CLCNKA, ACE2, CKMT2, CKMT1B, CKB, CKM, SLC4A1, CRH,
PIK3C2A, WNK1, SCN5A, CASR, SST, KCNQ1, ATP2B3, SLC26A4, SLC9A3, ATP1A1, KCNE1, GCG, ATP1A4, MB, GPT2, IL6, F2, NR3C1, NPPB, AVPR2, CACNA1D, F3, CHGA, PPIG, NEDD4L,
KCNMA1, KCNE2, CLCN5, CLDN16, SCNN1A, ATP1A3, AGTR1, SLC5A2, CLCN2, GAST, MAGED2, SLC26A3, NPPA, CYP2D6, SLC12A2, ARMC5, OXSR1, KLHL3, KCNE3, CYP21A2, SYP, OSGEP, SLC4A4, MEN1, KCNK1,
CACNA1H, SLC4A8, CSF3, TNF, HSD11B1, SGK1, CD4, EGFR, CLDN19, CA2, ENTPD2, WNK3, PPY, STK24, HSD3B2, IGF1, MTOR, IL1B, AR, KNG1, FXYD2, PRL, ADRB2, B2M, TMPRSS2,
EPO, WDR72, ERBB2, TRPV5, RYR2, CYP2C9, CYP2C19, CD8A, EDN1, CYP1A2, CACNA1C, HSD3B1, KLK3, MMEL1, KCNJ11, AKT1, CYP2C8, MC2R, RHCG, PRKACA, MME, RHBG, KCNK3, FOXI1, CD274,
PRKACB, IFNG, PRKACG, KCNK9, IL10, KCND3, ENO2, CALM3, TNNI3, KIT, PIK3CA, KCNJ15, IL2, FGF23, CST3, CUL3, LCN2, CXCL8, OCRL, CCL2, HNF1B, RET, TP53, CYP11A1, KCNA5,
HAVCR1, DPP4, PRKAR1A, SLC12A7, CNNM2, CALML6, CALML4, CALML3, CALML5, UMOD, KCNJ8, IL1A, FLT3, CFTR, CTNS, GNRH1, CLDN10, SSTR2, GJA1, INSR, PIK3CD, SCT, PIK3CB, TAC1, PIK3CG,
TGFB1, NEDD4, SLC9A2, SSTR5, CTLA4, BRAF, TPO, CYP2B6, STAR, BCL2, NCAM1, HSD17B3, NOS1AP, CYP51A1, CSF2, TTR, KCNJ4, SLC12A5, CD34, RYR1, PDE11A, KCNJ12, UGT1A4, SLC12A6, CYB5A,
TRIM21, PDE8B, IGF2, FURIN, SCNN1D, PGR, PDCD1, TG, EMP1, KCND2, PRSS8, HCN4, IFNA1, SERPINA6, SLC12A4, AGTR2, CD19, CA14, TRPM7, SLC34A3, LRP2, PTHLH, EGF, CLDN14, SLC34A1,
MYH14, SLC22A8, CTNNB1, UGT1A8, LEP, UGT1A6, GNAS, AMBP, VWF, SRC, CLCN1, KDR, SLCO1B1, KRT76, SLC22A2, KCNK5, ABL1, ALK, UGT1A7, SNTA1, KCNIP2, KRAS, GLP1R, KCNE5, OGA,
PTGS2, UGT1A10, MAOA, SLC5A1, KCNJ3, CEACAM5, UGT1A1, CYP19A1, TGM2, IL17A, PCBD1, MAOB, IL4, SCN3B, SLC9A1, CYP3A5, SLC9A4, NR5A1, SCN4B, ESR1, CA5B, ADIPOQ, IL18, GHRL, CA8,
SULT2A1, IFNA2, SLC41A1, HDAC9, CA5A, PIK3C3, BCHE, GHRH, CACNB2, ACHE, CP, CUBN, CA13, HSP90AB1, AKAP9, NOS3, SERPINE1, CLDN8, SCN1B, AQP1, SLC13A2, ERBB3, OXT, SLCO2A1, PTEN,
PXDN, CA3, KCNN2, ABCB1, PPARG, PXDNL, CYB5B, HSP90AA1, ASIC2, H6PD, SLC2A4, TLR4, ABCC8, ADRB1, CXCL10, SLC35A2, ICAM1, BTK, SLC41A3, GPD1L, ATP6V1C2, NF1, PDGFRB, PLG, CA6,
KCNMB1, KCNA1, KCNA4, ATP6AP2, CASQ2, TRDN, AVPR1A, UGT1A9, CACNA2D1, IL7, CA12, NAV1, JUN, AKR1C3, DHRS11, PARP1, PKP2, CA7, AQP3, RRAGD, TBX19, GIP, IFNA17, LHCGR, ASPG,
HP, FLT1, SSTR1, KL, TNFSF11, SLC26A7, PNMT, CASP3, MLN, SI, NFKB1, XDH, SLC4A7, SRD5A1, SLC22A12, IFNA6, CAV3, ADM, VCAM1, TNNT2, TRH, AFP, IFNA16, ADD1, IFNA7,
IFNA14, IFNA21, IFNA8, CCL3, IFNA10, SSB, IFNA5, IFNA13, BGLAP, IFNA4, HMGCR, HIF1A, GC, G6PD, ORM2, MET, MPO, ADH1A, ABCC4, CSN3, SLC41A2, CYP2E1, IFNB1, CYBB, CYCS,
HEBP1, GAPDH, CCND1, SLC2A2, IGF1R, C3, MGAM, MCL1, CEP70, CD38, KCNJ13, PLAT, KCNJ14, SLC9A8, CDK4, KCNB1, FCGR3A, RANGRF, NTRK1, STAT3, ERBB4, CDH16, SLC47A1, KCNQ4, TRPV6,
ANK2, SLC8A1, MYC, NFAT5, IL5, NTS, IDH1, SPP1, PAX8, ORM1, SLC47A2, BCL2L1, AMH, ACTB, UGT2B7, GPX8, PYY, HGF, RRM1, GNA11, GPX2, GPX6, GPX5, HRH2, GPX7,
GPX3, CLDN2, PLA2R1, CTSB, CDKN2A, EDNRA, KCNN3, HOGA1, FABP1, BCR, FCGR3B, SRD5A2, KCNMB4, FGF5, KCNN4, SDHB, TBCE, SLC3A1, IRS1, POR, UGT2B17, HAMP, FGF7, CD80, SMAD9,
CTRL, FXYD1, FAM111A, TEK, CA1, CALM2, ABCG2, LGI1, TRPV4, IDH2, MAPK3, ABCC9, NPY, KCNK2, NRAS, TMEM127, CALB2, UGT1A3, SCN10A, GCM2, FLT4, SLC6A2, AGXT, CA4, FGF4,
USP8, IGFBP3, NLRP3, CD28, PTPRC, PDE5A, FN1, CD33, FGF16, FGF10, SLC26A6, TSHR, RHOA, ATP6V0A1, TOR1A, FGF3, SLC4A9, GAD2, TRPM4, CASP1, FGF18, ADAM17, UGT2B15, FGF6, GUCA2B,
HMGB1, ABCC2, PKHD1, KRT7, FGF8, FGF17, JAK2, TSPAN16, FGF22, IL13, PGF, FGF20, MUC1, FGF9, CAV1, NPM1, CDK9, AAK1, MLNR, APOB, SLC22A6, PRTN3, FGFR1, SDHD, CD22,
CA9, BRCA2

Set: Hypokalemia
